GO term: multicellular organismal locomotion
Species: Sus scrofa
Database: Gene Ontology annotations
Description: Locomotion in a multicellular organism, i.e. self-propelled movement of a multicellular organism from one location to another.
Identifier: GO:0071965
Parent terms: is a locomotion; is a multicellular organismal movement
Aspect: biological process
Evidence codes: IEA electronic annotation

Genes annotated directly (1):
- NPPC (natriuretic peptide C): involved in, IEA
